Structure: medial lemniscus
Species: Mus musculus
Database: Alliance of Genome Resources curated wild-type expression
Identifier: EMAPA:38254
Parent terms: is a nerve fiber tract
Aspect: anatomical structure

Genes expressed here (1):
- Cntn5 (contactin 5): (TS28, immunohistochemistry) PMID:28346043
